GO term: negative regulation of Rac protein signal transduction
Species: Caenorhabditis elegans
Database: Gene Ontology annotations
Description: Any process that stops, prevents, or reduces the frequency, rate or extent of Rac protein signal transduction.
Identifier: GO:0035021
Synonyms: down regulation of Rac protein signal transduction; down-regulation of Rac protein signal transduction; downregulation of Rac protein signal transduction
Parent terms: is a regulation of Rac protein signal transduction; is a negative regulation of small GTPase mediated signal transduction
Regulates: negatively regulates Rac protein signal transduction
Aspect: biological process
Evidence codes: IGI genetic interaction

Genes annotated directly (1):
- crml-1 (CARMIL pleckstrin homology domain-containing protein): involved in, IGI with unc-73 PMID:19244282
